Organism: Mus musculus
Source: miEAA, GO Annotations indirect mature

microRNAs (51):
- mmu-let-7b-5p
- mmu-miR-1195
- mmu-miR-1199-5p
- mmu-miR-132-3p
- mmu-miR-136-5p
- mmu-miR-149-5p
- mmu-miR-15a-5p
- mmu-miR-17-5p
- mmu-miR-181a-5p
- mmu-miR-185-5p
- mmu-miR-1896
- mmu-miR-1931
- mmu-miR-1943-5p
- mmu-miR-1955-3p
- mmu-miR-19b-3p
- mmu-miR-22-3p
- mmu-miR-223-3p
- mmu-miR-26a-5p
- mmu-miR-297a-5p
- mmu-miR-297b-5p
- mmu-miR-297c-5p
- mmu-miR-3089-5p
- mmu-miR-30e-5p
- mmu-miR-3110-5p
- mmu-miR-324-3p
- mmu-miR-329-3p
- mmu-miR-340-5p
- mmu-miR-3470a
- mmu-miR-3473a
- mmu-miR-362-3p
- mmu-miR-362-5p
- mmu-miR-376c-3p
- mmu-miR-425-5p
- mmu-miR-466f-3p
- mmu-miR-466i-3p
- mmu-miR-466m-3p
- mmu-miR-466o-3p
- mmu-miR-466q
- mmu-miR-5113
- mmu-miR-5125
- mmu-miR-568
- mmu-miR-664-3p
- mmu-miR-669f-3p
- mmu-miR-679-3p
- mmu-miR-692
- mmu-miR-703
- mmu-miR-758-3p
- mmu-miR-7b-5p
- mmu-miR-804
- mmu-miR-882
- mmu-miR-9-5p

microRNA set: cellular response to potassium ion (GO:0035865)
